Organism: Homo sapiens
Source: Harmonizome dataset HMDB Metabolites of Enzymes
Set type: metabolite
Association: protein-metabolite associations by manual literature curation
Measurement: association by literature curation

Genes (34):
- LIPC (lipase C, hepatic type)
- P4HB (prolyl 4-hydroxylase subunit beta)
- APOA1 (apolipoprotein A1)
- CES1 (carboxylesterase 1)
- CPT1B (carnitine palmitoyltransferase 1B)
- APOC3 (apolipoprotein C3)
- APOE (apolipoprotein E)
- MGLL (monoglyceride lipase)
- MOGAT1 (monoacylglycerol O-acyltransferase 1)
- LPL (lipoprotein lipase)
- APOA5 (apolipoprotein A5)
- CEL (carboxyl ester lipase)
- DGAT1 (diacylglycerol O-acyltransferase 1)
- PNLIP (pancreatic lipase)
- LIPE (lipase E, hormone sensitive type)
- APOA4 (apolipoprotein A4)
- CD36 (CD36 molecule (CD36 blood group))
- SLC27A1 (solute carrier family 27 member 1)
- PNPLA4 (patatin like domain 4, phospholipase and triacylglycerol lipase)
- PNPLA3 (patatin like domain 3, 1-acylglycerol-3-phosphate O-acyltransferase)
- PLB1 (phospholipase B1)
- MTTP (microsomal triglyceride transfer protein)
- PNLIPRP2 (pancreatic lipase related protein 2 (gene/pseudogene))
- DGAT2 (diacylglycerol O-acyltransferase 2)
- MOGAT2 (monoacylglycerol O-acyltransferase 2)
- APOB (apolipoprotein B)
- LIPA (lipase A, lysosomal acid type)
- PNLIPRP1 (pancreatic lipase related protein 1)
- CETP (cholesteryl ester transfer protein)
- MOGAT3 (monoacylglycerol O-acyltransferase 3)
- CPT1A (carnitine palmitoyltransferase 1A)
- CPT2 (carnitine palmitoyltransferase 2)
- LIPG (lipase G, endothelial type)
- LIPF (lipase F, gastric type)

Gene set: TG(20:3n6/18:1(9Z)/20:4(8Z,11Z,14Z,17Z))
Link: http://www.hmdb.ca/metabolites/HMDB53780
